Organism: Xenopus tropicalis
Source: Gene Ontology annotations
Aspect: biological process
Evidence codes: IBA biological aspect of ancestor; IEA electronic annotation

Genes annotated directly (2):
- dctpp1 (dCTP pyrophosphatase 1): acts upstream of or within, IEA | involved in, IBA
- nudt1 (nudix hydrolase 1): acts upstream of or within, IEA | involved in, IBA

GO term: DNA protection
Any process in which DNA is protected from damage by, for example, oxidative stress.
Identifier: GO:0042262
Parent terms: is a DNA metabolic process; is a cellular response to stress
